# antennal basiconic sensillum ab7

Organism: Drosophila melanogaster
Source: FlyBase phenotype annotations (phenotypic class, or the anatomical structure affected)

Small antennal basiconic sensillum innervated by the dendrites of two olfactory receptor neurons, expressing Or67c and Or98a (Couto et al., 2005; Grabe et al., 2016).

Genes whose perturbation gives this phenotype (1):
- rn (rotund): rn<tod> PMID:24268416

Identifier: FBbt:00067026
Parent terms: is a small basiconic sensillum of antennal segment 3
